Organism: Arabidopsis thaliana
Source: Gene Ontology annotations
Aspect: biological process
Evidence codes: IBA biological aspect of ancestor; IDA direct assay; IEA electronic annotation; IGI genetic interaction; IMP mutant phenotype; IPI physical interaction; ISS sequence or structural similarity; NAS non-traceable author statement; TAS traceable author statement

Genes annotated directly (104):
- ACD6 (ankyrin repeat family protein): involved in, IDA PMID:24923602
- AIP2 (RING/U-box superfamily protein): acts upstream of or within, IDA PMID:15998807 | involved in, IDA PMID:15644464; IDA PMID:15998807; IEA
- APD2 (RING/U-box superfamily protein): involved in, IDA PMID:22897245; IEA
- AT1G17145 (RING/U-box superfamily protein): involved in, IDA PMID:24045020; IEA
- AT1G23030 (ARM repeat superfamily protein): acts upstream of or within, IDA PMID:26163577; IDA PMID:33347703 | involved in, IEA
- AT1G26800 (RING/U-box superfamily protein): involved in, IDA PMID:41271974; IEA
- AT1G49210 (RING/U-box superfamily protein): involved in, IDA PMID:15644464; IEA
- AT1G71020 (ARM repeat superfamily protein): acts upstream of or within, IDA PMID:26163577 | involved in, IEA
- AT1G76920 (F-box family protein): acts upstream of or within, IDA PMID:34436598 | involved in, IEA
- AT1G78420 (RING/U-box superfamily protein): involved in, IDA PMID:24045020; IEA
- AT2G17030 (F-box SKIP23-like protein (DUF295)): acts upstream of or within, IDA PMID:28189687 | involved in, IBA; IEA
- AT2G41980 (Protein with RING/U-box and TRAF-like domain): acts upstream of or within, IPI with ATG6, AT5G43560 PMID:28351989 | involved in, IDA PMID:28351989; IEA
- AT2G42360 (RING/U-box superfamily protein): involved in, IDA PMID:15644464; IDA PMID:16339806; IEA
- AT2G47090 (zinc ion binding/nucleic acid binding protein): involved in, IDA PMID:33616649; IBA
- AT3G13672 (TRAF-like superfamily protein): involved in, IDA PMID:28351989
- AT3G14320 (Zinc finger, C3HC4 type (RING finger) family protein): acts upstream of or within, IDA PMID:32499110 | involved in, IEA
- AT3G19910 (RING/U-box superfamily protein): involved in, ISS; IEA
- AT3G44326 (F-box family protein): involved in, IDA PMID:38155572
- AT4G10160 (RING/U-box superfamily protein): involved in, IDA PMID:15644464; IDA PMID:16339806; IEA
- AT4G12810 (F-box family protein): acts upstream of or within, IDA PMID:28575660
- AT4G17410 (DWNN domain, a CCHC-type zinc finger): acts upstream of or within, IDA PMID:27676073 | involved in, IEA
- AT4G27880 (Protein with RING/U-box and TRAF-like domain): acts upstream of or within, IDA PMID:32453812 | involved in, IEA
- AT4G28890 (RING/U-box superfamily protein): involved in, IDA PMID:15644464; IEA
- AT4G30940 (BTB/POZ domain with WD40/YVTN repeat-like protein): involved in, IDA PMID:38213026; IEA
- AT5G01160 (RING/U-box superfamily protein): involved in, IEA; IBA
- AT5G01720 (RNI-like superfamily protein): acts upstream of or within, IMP PMID:30559192
- AT5G05280 (RING/U-box superfamily protein): acts upstream of or within, IDA PMID:23347376 | involved in, IEA
- AT5G15400 (U-box domain-containing protein): acts upstream of or within, IGI with SGD:S000002349 PMID:24449689 | involved in, IEA
- AT5G18650 (CHY-type/CTCHY-type/RING-type Zinc finger protein): acts upstream of or within, IDA PMID:23403577 | involved in, IBA; IEA
- AT5G25560 (CHY-type/CTCHY-type/RING-type Zinc finger protein): involved in, IDA PMID:36991149; IBA
- AT5G42200 (RING/U-box superfamily protein): involved in, IDA PMID:15644464; IDA PMID:16339806; IEA
- AT5G45360 (F-box family protein): acts upstream of or within, IDA PMID:28189687 | involved in, IEA
- AT5G49665 (Zinc finger (C3HC4-type RING finger) family protein): involved in, IDA PMID:22122664
- AT5G53360 (TRAF-like superfamily protein): involved in, IDA PMID:28351989; IEA
- ATL15 (RING/U-box superfamily protein): involved in, IDA PMID:15644464; IDA PMID:16339806; IEA
- ATL4 (TOXICOS EN LEVADURA 4): involved in, IDA PMID:15644464; IBA; IEA
- ATL6 (RING/U-box superfamily protein): involved in, IDA PMID:15644464; IEA
- ATL9 (RING/U-box superfamily protein): involved in, IDA PMID:15644464; IDA PMID:21203445; IEA
- ATUBC2-1 (Ubiquitin-conjugating enzyme family protein): involved in, IDA PMID:38213026; IEA
- BB (RING/U-box superfamily protein): acts upstream of or within, IDA PMID:16461280 | involved in, IEA
- BTS (zinc finger protein-like protein): involved in, IDA PMID:24253678; IDA PMID:25452667; IBA; IEA
- CHIP (carboxyl terminus of HSC70-interacting protein): acts upstream of or within, IDA PMID:12805616 | involved in, IEA
- CIP8 (COP1-interacting protein 8): acts upstream of or within, IDA PMID:12028569 | involved in, IEA
- CUL3 (cullin 3): involved in, IDA PMID:38213026; IBA
- DAL1 (E3 Ubiquitin ligase family protein): acts upstream of or within, IDA PMID:27799549 | involved in, IEA
- DRIP1 (DREB2A-interacting protein 1): involved in, IDA PMID:18552202; IEA
- DRIP2 (DREB2A-interacting protein 2): involved in, IDA PMID:18552202; IEA
- DWA1 (DWD (DDB1-binding WD40 protein) hypersensitive to ABA 1): involved in, IMP PMID:20525848; IEA
- DWA2 (DWD (DDB1-binding WD40 protein) hypersensitive to ABA 2): involved in, IMP PMID:20525848; IBA; IEA
- FBW2 (F-BOX WITH WD-40 2): acts upstream of or within, IDA PMID:28189687 | involved in, IEA
- HOS1 (ubiquitin-protein ligase): acts upstream of or within, IDA PMID:16702557; IMP PMID:16702557 | involved in, IEA
- HSP70 (heat shock protein 70): involved in, IMP PMID:20028838
- KEG (protein kinases;ubiquitin-protein ligase): acts upstream of or within, IDA PMID:17194765 | involved in, IEA; IBA
- MAX2 (RNI-like superfamily protein): acts upstream of or within, TAS PMID:11874909 | involved in, IDA PMID:37622245; IEA
- MBR2 (RING/U-box superfamily protein): involved in, IDA PMID:39824838; IEA
- MEO (E3 ubiquitin ligase SCF complex subunit SKP1/ASK1 family protein): acts upstream of or within, ISS PMID:12970487 | involved in, IEA
- NPH3 (Phototropic-responsive NPH3 family protein): acts upstream of or within, IMP PMID:21990941 | involved in, IEA
- ORTHL (ORTHRUS-like protein): acts upstream of or within, IDA PMID:18643997 | involved in, IBA; IEA
- PEX4 (peroxin4): acts upstream of or within, IDA PMID:28509348 | involved in, IEA
- PUB13 (plant U-box 13): acts upstream of or within, IDA PMID:14657406 | involved in, IEA
- PUB17 (plant U-box 17): acts upstream of or within, IDA PMID:16531496 | involved in, IEA
- PUB18 (plant U-box 18): acts upstream of or within, IDA PMID:14657406 | involved in, IEA
- PUB22 (plant U-box 22): acts upstream of or within, IDA PMID:18664614 | involved in, IEA
- PUB23 (plant U-box 23): acts upstream of or within, IDA PMID:18664614 | involved in, IEA
- PUB25 (plant U-box 25): acts upstream of or within, IDA PMID:29358080 | involved in, IEA
- PUB26 (plant U-box 26): acts upstream of or within, IDA PMID:29358080 | involved in, IEA
- PUB29 (plant U-box 29): acts upstream of or within, IDA PMID:14657406 | involved in, IEA
- PUB38 (plant U-box 38): acts upstream of or within, IDA PMID:14657406 | involved in, IEA
- PUB4 (RING/U-box superfamily protein with ARM repeat domain-containing protein): acts upstream of or within, IMP PMID:26494759 | involved in, IEA
- PUB45 (plant U-box 45): acts upstream of or within, IDA PMID:14657406 | involved in, IEA
- PUB8 (plant U-box 8): acts upstream of or within, NAS PMID:17412590 | involved in, IEA
- PUB9 (plant U-box 9): acts upstream of or within, IDA PMID:14657406 | involved in, IEA
- RBX1 (RING-box 1): acts upstream of or within, TAS PMID:12215511 | involved in, IBA; IEA
- RD21A (Granulin repeat cysteine protease family protein): acts upstream of or within, IDA PMID:32453812
- RHA1B (RING-H2 finger A1B): involved in, IDA PMID:15644464; IBA; IEA
- RHA2A (RING-H2 finger A2A): involved in, IDA PMID:15644464; IBA; IEA
- RHA2B (RING-H2 finger protein 2B): involved in, IDA PMID:21478367; IBA; IEA
- RHA3A (RING-H2 finger A3A): acts upstream of or within, IGI with RHA3B PMID:32404997 | involved in, IEA
- RHC1A (RING-H2 finger C1A): acts upstream of or within, IDA PMID:29042542 | involved in, IEA
- RHF1A (RING-H2 group F1A): involved in, IDA PMID:18552199; IEA
- RING1 (RING/U-box superfamily protein): involved in, IDA PMID:18643987; IEA
- RKP (uncharacterized protein): involved in, IDA PMID:19000158; IEA
- SAP5 (A20/AN1-like zinc finger family protein): acts upstream of or within, IDA PMID:21293909 | involved in, IBA
- SAUL1 (senescence-associated E3 ubiquitin ligase 1): involved in, IDA PMID:37338064; IEA
- SDIR1 (RING/U-box superfamily protein): involved in, IDA PMID:17573536; IBA
- SINAT2 (uncharacterized protein): acts upstream of or within, IPI with ATG6, AT5G43560 PMID:28351989 | involved in, IDA PMID:28351989; IEA
- SIS3 (SUGAR-INSENSITIVE 3): involved in, IDA PMID:20147494; IEA
- SK19 (SKP1-like 19): acts upstream of or within, ISS PMID:12970487 | involved in, IEA
- SKP2A (F-box/RNI-like superfamily protein): involved in, IDA PMID:19704565; IEA
- SON1 (F-box and associated interaction domains-containing protein): acts upstream of or within, ISS PMID:12119368
- UBA 2 (ubiquitin activating enzyme 2): acts upstream of or within, IDA PMID:9076989 | involved in, IBA; IEA
- UBA1 (ubiquitin-activating enzyme 1): acts upstream of or within, IDA PMID:9076989 | involved in, IBA; IEA
- UBQ1 (ubiquitin extension protein 1): acts upstream of or within, TAS PMID:2165066 | involved in, IBA
- UPL1 (LOW protein: E3 ubiquitin ligase-like protein): acts upstream of or within, ISS PMID:10571878 | involved in, IEA
- UPL5 (ubiquitin protein ligase 5): involved in, IDA PMID:20409006; IEA
- VIM1 (Zinc finger (C3HC4-type RING finger) family protein): acts upstream of or within, IDA PMID:18643997 | involved in, ISS; IBA; IEA
- VIM2 (Zinc finger (C3HC4-type RING finger) family protein): acts upstream of or within, IDA PMID:18643997 | involved in, IBA; IEA
- VIM3 (Zinc finger (C3HC4-type RING finger) family protein): acts upstream of or within, IDA PMID:18643997 | involved in, IBA; IEA
- VIM4 (Zinc finger (C3HC4-type RING finger) family protein): involved in, ISS; IBA; IEA
- VIM5 (zinc finger (C3HC4-type RING finger) family protein): involved in, ISS; IBA; IEA
- WAVH1 (Zinc finger (C3HC4-type RING finger) family protein): involved in, IDA PMID:15644464
- XBAT31 (uncharacterized protein): involved in, IDA PMID:38870009; IEA
- XBAT32 (uncharacterized protein): involved in, IDA PMID:20511490; IEA
- XBAT33 (uncharacterized protein): involved in, IDA PMID:15644464; IEA

Genes annotated directly: involved in, IEA (477):
ABAP1, AFB2, AFB3, AFB4, AFB5, AFR, APC10, APC2, APC4, APD1, APD3, APD4, ARI1, ARI10, ARI11, ARI12, ARI13, ARI14, ARI15, ARI16, ARI2, ARI3, ARI4, ARI5, ARI6,
ARI7, ARI8, ARI9, ARIA, ASG2, AT1G01640, AT1G01660, AT1G01670, AT1G03010, AT1G03365, AT1G04360, AT1G04390, AT1G06590, AT1G08710, AT1G14200, AT1G14688, AT1G15165, AT1G19310, AT1G20823, AT1G20940, AT1G21780, AT1G23780, AT1G23980, AT1G24330, AT1G28040,
AT1G30440, AT1G33480, AT1G35330, AT1G49200, AT1G49220, AT1G49230, AT1G49850, AT1G50280, AT1G52770, AT1G53010, AT1G53023, AT1G53025, AT1G53820, AT1G55000, AT1G55760, AT1G56030, AT1G56040, AT1G56610, AT1G61620, AT1G63850, AT1G66610, AT1G66620, AT1G66630, AT1G66650, AT1G66660,
AT1G67340, AT1G67530, AT1G67900, AT1G68940, AT1G72200, AT1G72220, AT1G74990, AT2G02870, AT2G04740, AT2G05330, AT2G13690, AT2G18670, AT2G19410, AT2G19540, AT2G19610, AT2G20030, AT2G20650, AT2G21420, AT2G23780, AT2G24240, AT2G25360, AT2G25370, AT2G25410, AT2G25565, AT2G26130,
AT2G26135, AT2G27940, AT2G30600, AT2G34990, AT2G35420, AT2G35910, AT2G36370, AT2G37580, AT2G38920, AT2G40440, AT2G40450, AT2G40640, AT2G42030, AT2G42350, AT2G44578, AT2G44581, AT2G45910, AT2G45920, AT2G46160, AT2G46493, AT2G46494, AT2G46495, AT2G47560, AT3G02290, AT3G02840,
AT3G03510, AT3G03550, AT3G04660, AT3G05675, AT3G08570, AT3G08660, AT3G09030, AT3G10910, AT3G11110, AT3G14250, AT3G15570, AT3G16740, AT3G18773, AT3G18930, AT3G19850, AT3G19920, AT3G19950, AT3G22104, AT3G23060, AT3G26000, AT3G26490, AT3G29740, AT3G43180, AT3G43750, AT3G44820,
AT3G45460, AT3G45470, AT3G45480, AT3G45510, AT3G45540, AT3G45555, AT3G45560, AT3G45570, AT3G45580, AT3G47020, AT3G47180, AT3G48030, AT3G49060, AT3G49810, AT3G49900, AT3G49970, AT3G50780, AT3G50840, AT3G53690, AT3G54790, AT3G56230, AT3G59000, AT3G59940, AT3G60966, AT3G61390,
AT3G61550, AT3G61790, AT3G63220, AT4G02740, AT4G03000, AT4G04090, AT4G05460, AT4G08455, AT4G09100, AT4G09110, AT4G09120, AT4G09130, AT4G10150, AT4G10800, AT4G10925, AT4G11590, AT4G15840, AT4G15975, AT4G17245, AT4G17920, AT4G19670, AT4G24015, AT4G25160, AT4G26120, AT4G27050,
AT4G28370, AT4G30370, AT4G30400, AT4G33565, AT4G36550, AT4G38140, AT4G38940, AT4G39550, AT4G40070, AT5G01880, AT5G03250, AT5G03450, AT5G03750, AT5G05230, AT5G06490, AT5G07040, AT5G07640, AT5G09800, AT5G13600, AT5G17580, AT5G17600, AT5G18320, AT5G18330, AT5G18340, AT5G27945,
AT5G37490, AT5G37560, AT5G37870, AT5G37890, AT5G37900, AT5G37910, AT5G37930, AT5G40140, AT5G40250, AT5G41330, AT5G42190, AT5G42940, AT5G43420, AT5G46650, AT5G47430, AT5G47610, AT5G47800, AT5G48130, AT5G48510, AT5G48800, AT5G49610, AT5G51270, AT5G52140, AT5G52150, AT5G52155,
AT5G57035, AT5G57750, AT5G58410, AT5G59140, AT5G60050, AT5G60250, AT5G60820, AT5G61550, AT5G61560, AT5G62560, AT5G62800, AT5G63740, AT5G64230, AT5G65500, AT5G65920, AT5G66560, AT5G67340, AT5G67385, ATG10, ATL1F, ATL2, ATL3, ATL43, ATL4H, ATL5,
ATL63, ATL8, AUF1, AUF2, BNS, BOP1, BOP2, BPM1, BPM2, BPM3, BPM4, BPM5, BPM6, BT1, BT2, BT3, BT4, BT5, CCS52A2, CDC20.1, CDC20.2, CDC20.3, CDC20.4, CDC20.5, CER9,
CMPG1, CMPG2, CNI1, COI1, COP1, CPR1, DAF1, DCAF1, DDB1A, DDB1B, DDB2, DEP, DNF, DOR, DOT3, EBF1, EBF2, EID1, EMB2771, ENP, EOL1, EOL2, ETO1, FBL17, FBP7,
FBS2, FIP2, FKF1, FZR2, FZR3, GRH1, HEI10, Hrd1A, Hrd1B, HUB1, HUB2, HWS, KAK, KUF1, LKP2, LOG2, LRB1, LRB3, LUL1, LUL2, LUL3, LUL4, MAC3A, MAC3B, MBR1,
MEE11, MEE16, NFXL1, NFXL2, NHL8, NLA, NPR1, NPR3, NPR4, NPY2, NPY3, NPY4, NPY5, PEX10, PEX12, PHO2, POB1, PP2-A11, PP2-A13, PP2-A14, PP2-B1, PP2-B10, PP2-B11, PRL1, PRT1,
PUB12, PUB14, PUB15, PUB19, PUB24, PUB39, PUB43, PUB49, PUB54, RDUF1, RDUF2, RFI2, RHA3B, RHB1A, RHC2A, RHF2A, RIN2, RIN3, RING1A, RING1B, RMA1, RMA2, RMA3, RPT2, SAUR21,
SETH6, SGR9, SK10, SK11, SK12, SK13, SK14, SK15, SK16, SK18, SK20, SK21, SK3, SK4, SK5, SK6, SK7, SK8, SK9, SKIP1, SKIP16, SKIP2, SKIP3, SKIP4, SKIP5,
SKIP6, SKP1, SLY1, SLY2, SPL2, TED3, TIR1, TLP10, TLP9, UBC1, UBC10, UBC11, UBC12, UBC13, UBC14, UBC16, UBC17, UBC18, UBC19, UBC2, UBC20, UBC22, UBC23, UBC25, UBC26,
UBC27, UBC28, UBC29, UBC3, UBC30, UBC31, UBC32, UBC33, UBC34, UBC35, UBC36, UBC37, UBC4, UBC5, UBC6, UBC7, UBC8, UFO, UPL2, UPL4, UPL6, UPL7, XBAT34, XBAT35, XERICO,
ZCF61, ZTL

Genes annotated directly: involved in, IBA (58):
AT4G00305, UBQ6, UBQ5, UBQ8, UBQ9, AT2G24250, RGLG1, AT3G62970, AT1G53945, AT1G68070, AT5G26640, SDC, UBQ4, AT1G23410, DET1, CUL2, AT2G26160, AT2G16300, AT3G25750, AMR1, AT5G41400, RUB1, AT5G60060, RGLG3, UBQ7,
AT1G44080, AT1G53950, BRH1, AT1G53980, UBQ11, At3g63550, AT1G65760, AT1G57906, UBQ12, UBQ3, AT2G36170, AT5G09340, AT2G24255, AT1G75340, AT5G41440, AT5G53910, AT1G53930, UBQ10, AT3G43430, AT2G16290, CAND1, AT1G64840, UCL1, UBQ14, AT1G67800,
AT1G43140, AT5G24040, AT2G17036, AT1G63840, RGLG2, RGLG4, AT3G62240, UBQ13

Genes annotated directly: involved in, IBA; IEA (23):
APC11, APC6, APC7, APC8, AT1G12760, AT1G18910, AT1G63170, AT1G74770, AT3G08505, AT3G42830, AT4G11680, AT4G35733, AT5G22920, BRIZ1, BRIZ2, CDC27a, CUL1, CUL3B, CUL4, HBT, PRT6, RHA1A, RIE1

Shown not to apply (1):
- RUB3 (ubiquitin-related protein 3): involved in, IBA

Further genes annotated to more specific terms (16):
AT1G19750, AT1G68180, AT2G32790, AT3G26750, AT3G42770, AT3G58030, AT4G15563, AT5G10650, ATCSA-1, emb1974, FUS9, MMZ1, MMZ2, MMZ3, UBC9, UEV1D-4

GO term: protein ubiquitination
The process in which one or more ubiquitin groups are added to a protein.
Identifier: GO:0016567
Synonyms: protein ubiquitinylation; protein ubiquitylation
Parent terms: is a protein modification by small protein conjugation
Child terms with annotated genes: protein polyubiquitination (65); protein monoubiquitination (7); protein autoubiquitination (19)
